Organism: Caenorhabditis elegans
Source: WormEnrichr library InterPro Domains 2019
Set type: genes whose proteins contain a domain or belong to a family

Genes (11):
eat-4, fdgt-1, folt-1, oct-1, pept-1, pept-3, slc-17.3, svop-1, unc-17, unc-93, vglu-3

Gene set: Major facilitator superfamily domain
